microRNA set: GUGGGGU
Species: Mus musculus
Database: miEAA, miRBase Seed family mature

microRNAs (1):
- mmu-miR-12192-5p
